Prolyl endopeptidase-like (PREPL)
Therapeutic Target Database, literature-reported target

Gene: PREPL
Synonyms: Prolylendopeptidase-like; KIAA0436
EC number: EC 3.4.21.-
Function: Probable serine peptidase whose precise substrate specificity remains unclear. Does not cleave peptides after a arginine or lysine residue. May play a role in the regulation of synaptic vesiscle exocytosis.

Drugs by highest clinical status
Investigative: PMID21692504C8 (inhibitor)
